Organism: Homo sapiens
Source: ChEA3 tissue library, breast
Content: genes co-expressed with the factor in samples of this tissue

Co-expressed genes (300):
IRX5, PAK4, PIGQ, PLEKHH3, CAMSAP3, EFHD1, MED25, SIX5, GAA, CACFD1, FAAH, ZNF213, LZTS2, ZBTB7B, VWA1, IRF2BP1, NUMA1, SPDEF, WBP1, METTL25B, SREBF1, ZNF865, RUSF1, AMDHD2, ZNF205,
SCAF1, RHOT2, TP53I11, TNRC18, REPIN1, FBXO46, WDR24, TLE5, DDR1, ROGDI, EFS, PRR36, TELO2, LRP3, CERS4, FASTK, POLRMT, FAAP100, RAB40C, SLC2A4RG, PPP1R37, ARVCF, LTBP3, ARHGEF10L, PIP5K1C,
B4GALNT4, GRAMD1A, FZR1, OBSL1, NFIC, CTBP1, TMEM259, RFNG, FBXW4, FIZ1, BTBD2, CRIP2, PTOV1, FAM234A, SCAMP4, SGSM3, NOXA1, WDR6, TMC4, HMG20B, TJP3, CLCN7, CNKSR1, ZSCAN18, NHSL3,
MAP1S, DUSP8, SHARPIN, DUS1L, KDM4B, SLC49A3, RHBDF1, IL17RC, MGRN1, IDUA, USP21, IGSF8, C4B, SLC22A17, ZNF444, RAB11FIP3, ARHGEF19, RARA, ZC3H3, SLC12A7, PICK1, RHOB, RABEP2, PFKL, LMF1,
RHPN1, TSC2, MIB2, PRR12, MED16, CPLX1, D2HGDH, PPP1R16A, FOXP4, PARP10, BCAM, TNK2, SPPL2B, LRCH4, BHLHE40, FBRSL1, SLC75A1, ABHD17A, PRSS8, PWWP2B, EPS8L1, DMPK, SNRNP70, RING1, CAPN10,
FKBP8, CISH, UBALD1, MARCKSL1, INTS1, ANAPC2, SYNGR1, DPP7, TSPOAP1, SLC38A10, RNF31, SHC2, ZNF358, PLEKHA6, SSBP4, NME3, NPDC1, MXD4, ZNF768, ATN1, CASZ1, WDTC1, TFAP2A, CLASRP, ZFTRAF1,
CRACR2B, ATP13A2, TMEM125, ENKD1, ABCA3, DDAH2, REEP6, SLC26A1, SGSH, THNSL2, TLE2, ATP13A1, IFT140, RNPEPL1, KCNJ11, HPN, NECTIN2, MCRIP2, BBS1, EHMT2, AP1G2, NR2F6, RGL2, C4A, FBXL19,
EVA1B, SCRN2, ZMIZ2, BICDL2, PGAP6, TMEM129, ARHGAP33, FHIP2B, BCL3, SIGIRR, HSF4, LRRC45, DGKZ, STK11, MAP3K11, PPAN-P2RY11, MIDN, PYGO2, CPTP, ZNF467, AGRN, TAF1C, APBB3, LRRN2, CHDH,
E4F1, RAB11B, HSF1, LMTK3, SCRIB, SNAPC4, SYNE4, SF3A2, ARFGAP1, PLXNB2, PRXL2B, AC138969.4, CFAP410, TP53I13, GPAA1, CIC, BRF1, TMEM25, GSDMD, PCED1A, CHTF18, KIF12, NPRL3, PIDD1, AZGP1,
TEAD3, WDR90, DHX34, TBC1D10B, NAA60, DTX3, ZNF316, C1orf159, SLC25A10, SYMPK, HDAC5, ZNF837, NFATC4, PPP1R12C, AC005077.14, AKAP8L, CDC42BPG, ZDHHC1, FCSK, MAPT, HDAC10, SGSM2, CADM4, PNKP, ARSA,
ELMO3, PGAP2, IGSF9, MT-ND4, RBBP8NL, TBC1D17, TRMT2A, ANO8, ATG4B, SAMD1, ACAP3, HEXD, ADGRL1, ARMC5, VPS51, MAU2, CDAN1, AL049829.1, NCOR2, SBNO2, TUBGCP6, TRABD, SSH3, SCAP, C1orf115,
CABIN1, TRPM4, TMEM94, HOOK2, PKD1, CACNB3, GGT6, MIIP, PLXNB1, ARID5A, FAHD2CP, CITED4, GAK, CROCC, CAPN15, CEP170B, ARHGEF17, KIFC2, ZER1, LMX1B, CRELD1, EPN1, SLC33A2, TNFSF13, SAMD10

Transcription factor: IRX3 (iroquois homeobox 3)
